# Head movements abnormal

Organism: Homo sapiens
Source: DisGeNET, all sources
Class: Finding

Score 0.1 to 0.3 (8):
CACNA1A, FMR1, GAMT, PEX10, NAA10, CDK13, PIGQ, GPR88

UMLS: C0476217
